Organism: Homo sapiens
Source: MSigDB 2026.2.Hs, GO biological process

Members (20):
RRM1 DCK UPP2 UPRT UPP1 CMPK1 UCK2 SHMT1 CDA DCTD CAD TK1 UCKL1 UMPS UCK1 DHODH LINC03106 DUT RRM2 TYMS

Gene list: GOBP_PYRIMIDINE_NUCLEOSIDE_MONOPHOSPHATE_BIOSYNTHETIC_PROCESS
pyrimidine nucleoside monophosphate biosynthetic process
Exact source: GO:0009130
